Organism: Mus musculus
Source: miEAA, GO Annotations indirect mature

microRNAs (1):
mmu-miR-3065-5p

microRNA set: alveolar secondary septum development (GO:0061144)
